Disease: leukodystrophy, demyelinating, adult-onset, autosomal dominant, typical
Species: Homo sapiens
Database: GenCC gene-disease validity submissions
Identifier: MONDO:0700295

Genes (1):
- LMNB1 (lamin B1): strong (autosomal dominant, PanelApp Australia) PMID:16951681 PMID:19151023
